Set: cobalt
Species: Homo sapiens
Database: Harmonizome dataset GeneRIF Biological Term Annotations
Set type: biological term
Association: gene-biological term associations from literature-supported statements describing functions of genes
Measurement: association by literature curation

Genes (23):
- TP53 (tumor protein p53)
- TNFRSF11B (TNF receptor superfamily member 11b)
- HMOX1 (heme oxygenase 1)
- MCL1 (MCL1 apoptosis regulator, BCL2 family member)
- PLD1 (phospholipase D1)
- ALAS1 (5'-aminolevulinate synthase 1)
- PLD2 (phospholipase D2)
- GDF15 (growth differentiation factor 15)
- SLC40A1 (solute carrier family 40 member 1)
- ARNT (aryl hydrocarbon receptor nuclear translocator)
- NR1D2 (nuclear receptor subfamily 1 group D member 2)
- EPO (erythropoietin)
- BACH1 (BTB domain and CNC homolog 1)
- CYP3A4 (cytochrome P450 family 3 subfamily A member 4)
- NFE2L2 (NFE2 like bZIP transcription factor 2)
- POU5F1 (POU class 5 homeobox 1)
- ALB (albumin)
- TNFSF11 (TNF superfamily member 11)
- PTGS2 (prostaglandin-endoperoxide synthase 2)
- NDFIP1 (Nedd4 family interacting protein 1)
- HIF1A (hypoxia inducible factor 1 subunit alpha)
- CYP3A7 (cytochrome P450 family 3 subfamily A member 7)
- VHL (von Hippel-Lindau tumor suppressor)
